# PMC3781103-pone.0074993.s008.xlsx-231-GEO DOWN-Unnamed 6

Organism: Homo sapiens
Source: Enrichr library Rummagene signatures
Set type: gene sets mined from supplementary tables of open-access papers
Resource: https://rummagene.com/

Labelled down (13):
- AGR2 (anterior gradient 2, protein disulphide isomerase family member)
- CAMK2N1 (calcium/calmodulin dependent protein kinase II inhibitor 1)
- DUSP4 (dual specificity phosphatase 4)
- GDF15 (growth differentiation factor 15)
- GPRC5A (G protein-coupled receptor class C group 5 member A)
- MUC1 (mucin 1, cell surface associated)
- SCNN1A (sodium channel epithelial 1 subunit alpha)
- SLC16A2 (solute carrier family 16 member 2)
- SPDEF (SAM pointed domain containing ETS transcription factor)
- TMC5 (transmembrane channel like 5)
- TNFSF10 (TNF superfamily member 10)
- TSPAN1 (tetraspanin 1)
- TSPAN13 (tetraspanin 13)

Study: PMC3781103
